positive regulation of membrane tubulation
Gallus gallus, Gene Ontology annotations

Any process that activates or increases the frequency, rate or extent of membrane tubulation.

Identifier: GO:1903527
Synonyms: positive regulation of plasma membrane tubulation; up regulation of membrane tubulation; up regulation of plasma membrane tubulation; up-regulation of membrane tubulation; up-regulation of plasma membrane tubulation; upregulation of membrane tubulation
Parent terms: is a positive regulation of cellular component organization; is a regulation of membrane tubulation
Regulates: positively regulates plasma membrane tubulation
Aspect: biological process
Evidence codes: IBA biological aspect of ancestor; IEA electronic annotation

Genes annotated directly (2):
- ASAP1 (ArfGAP with SH3 domain, ankyrin repeat and PH domain 1): involved in, IBA
- ATP10A (ATPase phospholipid transporting 10A (putative)): involved in, IEA
